# larval mushroom body dopaminergic neuron f1

Organism: Drosophila melanogaster
Source: Alliance of Genome Resources curated wild-type expression

Larval dopaminergic neuron of the DL1 cluster that projects to the region beneath the dorsal tips (V2) of both vertical lobes (Selcho et al., 2009). It has postsynaptic sites in the anterior and posterior superior medial protocerebrum and the centroposterior lateral compartment (clamp) (Saumweber et al., 2018). It is activated downstream of mechanosensory chordotonal neurons and class IV multidendritic neurons and it receives direct input from FBNs, FFNs, FB2N-12 and FB2N-18 (Eschbach et al., 2020). It develops from the CP3 (DL2) neuroblast and develops into an adult PPL1 SMP neuron during metamorphosis (Saumweber et al., 2018; Truman et al., 2023).

Genes expressed here (2):
- ple (pale): (third instar larval stage, in situ reporter) PMID:36695420; (third instar larval stage, in situ reporter) PMID:32203499
- Vmat (Vesicular monoamine transporter): (third instar larval stage, in situ reporter) PMID:29549237

Identifier: FBbt:00110339
Synonyms: DAN-f1; DL1-2 neuron; larval dopaminergic DL1-2 neuron; MBE4a
Parent terms: is a larval mushroom body modulatory input neuron; is a mushroom body dopaminergic neuron; is a CP3 lineage neuron; is a larval dopaminergic DL1 neuron
